Perimembraneous Ventricular Septal Defect MP:0010418
Mus musculus, Enrichr library MGI Mammalian Phenotype Level 4 2024

Set type: genes associated with a phenotype
Resource: http://www.informatics.jax.org/

Genes (86):
- Ep300 (E1A binding protein p300)
- Ackr3 (atypical chemokine receptor 3)
- Actn2 (actinin alpha 2)
- Atp11a (ATPase, class VI, type 11A)
- Npat (nuclear protein in the AT region)
- Fgf15 (fibroblast growth factor 15)
- Zmynd11 (zinc finger, MYND domain containing 11)
- Fgfr2 (fibroblast growth factor receptor 2)
- Setd5 (SET domain containing 5)
- Gpc3 (glypican 3)
- Lrp2 (low density lipoprotein receptor-related protein 2)
- Crim1 (cysteine rich transmembrane BMP regulator 1)
- Dnm2 (dynamin 2)
- Myh10 (myosin, heavy polypeptide 10, non-muscle)
- Robo1 (roundabout guidance receptor 1)
- Crebbp (CREB binding protein)
- Cxcl12 (C-X-C motif chemokine ligand 12)
- Shroom3 (shroom family member 3)
- Gbx2 (gastrulation brain homeobox 2)
- Actn4 (actinin alpha 4)
- Adam19 (ADAM metallopeptidase domain 19)
- MORC2
- Ap2b1 (adaptor-related protein complex 2, beta 1 subunit)
- Cbx6 (chromobox 6)
- Sox4 (SRY (sex determining region Y)-box 4)
- Tll1 (tolloid-like)
- Ltbp1 (latent transforming growth factor beta binding protein 1)
- Daw1 (dynein assembly factor with WDR repeat domains 1)
- Ednra (endothelin receptor type A)
- Kdm1a (lysine (K)-specific demethylase 1A)
- Ccdc39 (coiled-coil domain containing 39)
- Pds5b (PDS5 cohesin associated factor B)
- Prickle1 (prickle planar cell polarity protein 1)
- Rpgrip1l (Rpgrip1-like)
- Cxcr4 (C-X-C motif chemokine receptor 4)
- Wdfy3 (WD repeat and FYVE domain containing 3)
- Hey2 (hairy/enhancer-of-split related with YRPW motif 2)
- Sh3pxd2a (SH3 and PX domains 2A)
- Pds5a (PDS5 cohesin associated factor A)
- Fgfrl1 (fibroblast growth factor receptor-like 1)
- Rere (arginine glutamic acid dipeptide (RE) repeats)
- Nsd2 (nuclear receptor binding SET domain protein 2)
- Dctn5 (dynactin 5)
- Fras1 (Fraser extracellular matrix complex subunit 1)
- Psph (phosphoserine phosphatase)
- Nkx2-5 (NK2 homeobox 5)
- Ephb4 (Eph receptor B4)
- Prrc2b (proline-rich coiled-coil 2B)
- Adcy9 (adenylate cyclase 9)
- Pdgfrb (platelet derived growth factor receptor, beta polypeptide)
- Kctd15 (potassium channel tetramerisation domain containing 15)
- Tulp4 (TUB like protein 4)
- Nxn (nucleoredoxin)
- Syt1 (synaptotagmin I)
- Qrich1 (glutamine-rich 1)
- Tbx5 (T-box 5)
- Odad2 (outer dynein arm docking complex subunit 2)
- Tcf7l2 (transcription factor 7 like 2, T cell specific, HMG box)
- Ror2 (receptor tyrosine kinase-like orphan receptor 2)
- Ssr2 (signal sequence receptor, beta)
- Chtop (chromatin target of PRMT1)
- Tbx1 (T-box 1)
- Slit2 (slit guidance ligand 2)
- Matr3 (matrin 3)
- Zbtb14 (zinc finger and BTB domain containing 14)
- Traf6 (TNF receptor-associated factor 6)
- Ehbp1l1 (EH domain binding protein 1-like 1)
- Adamts6 (ADAM metallopeptidase with thrombospondin type 1 motif 6)
- H13 (histocompatibility 13)
- Ntf3 (neurotrophin 3)
- Sufu (SUFU negative regulator of hedgehog signaling)
- Adamts3 (ADAM metallopeptidase with thrombospondin type 1 motif 3)
- Fbln1 (fibulin 1)
- Bmp4 (bone morphogenetic protein 4)
- Tgfb2 (transforming growth factor, beta 2)
- Smarca4 (SWI/SNF related, matrix associated, actin dependent regulator of chromatin, subfamily a, member 4)
- Anks6 (ankyrin repeat and sterile alpha motif domain containing 6)
- Cert1 (ceramide transporter 1)
- Sema3c (sema domain, immunoglobulin domain (Ig), short basic domain, secreted, (semaphorin) 3C)
- Smad6 (SMAD family member 6)
- Ece1 (endothelin converting enzyme 1)
- Cirsr (corepressor of RBPJ and splicing regulator)
- Hectd1 (HECT domain E3 ubiquitin protein ligase 1)
- Atg16l1 (autophagy related 16 like 1)
- Brd2 (bromodomain containing 2)
- Mrtfb (myocardin related transcription factor B)
